# Usp32

Organism: Mus musculus
Source: miEAA, NPInter mature

microRNAs (3):
- mmu-miR-369-3p
- mmu-miR-218-2-3p
- mmu-miR-1943-5p
